Organism: Pseudomonas aeruginosa PAO1
Source: Gene Ontology annotations
Aspect: biological process
Evidence codes: IBA biological aspect of ancestor

Genes annotated directly (1):
- PA0209 (2-(5''-triphosphoribosyl)-3'-dephosphocoenzyme-A synthase): involved in, IBA

GO term: prosthetic group biosynthetic process
The chemical reactions and pathways resulting in the formation of a prosthetic group, the non-amino acid portion of certain protein molecules. Prosthetic groups may be inorganic or organic and are usually required for the biological activity of the protein.
Identifier: GO:0051191
Synonyms: prosthetic group anabolism; prosthetic group biosynthesis; prosthetic group formation; prosthetic group synthesis
Parent terms: is a biosynthetic process; is a prosthetic group metabolic process; part of macromolecule biosynthetic process
